GO term: succinyl-CoA metabolic process
Species: Rattus norvegicus
Database: Gene Ontology annotations
Description: The chemical reactions and pathways involving succinyl-CoA, a compound composed of the monovalent acyl group 3-carboxypropanoyl, derived from succinic acid by loss of one OH group, linked to coenzyme A.
Identifier: GO:0006104
Synonyms: succinyl-CoA metabolism
Parent terms: is a acyl-CoA metabolic process
Child terms with annotated genes: succinyl-CoA catabolic process (3); succinyl-CoA biosynthetic process (6)
Aspect: biological process
Evidence codes: IBA biological aspect of ancestor; IDA direct assay; IEA electronic annotation; ISO sequence orthology; ISS sequence or structural similarity

Genes annotated directly (6):
- Sucla2 (succinate-CoA ligase ADP-forming subunit beta): involved in, IDA PMID:17403370
- Suclg2 (succinate-CoA ligase GDP-forming subunit beta): involved in, IDA PMID:17403370; IDA PMID:7430155; IEA; IBA
- Ogdh (oxoglutarate dehydrogenase): involved in, IEA; ISO
- Dlst (dihydrolipoamide S-succinyltransferase): involved in, ISS; ISO
- Acot4 (acyl-CoA thioesterase 4): involved in, IBA; IEA; ISO
- Suclg1 (succinate-CoA ligase GDP/ADP-forming subunit alpha): involved in, IDA PMID:17403370; IDA PMID:7430155

Further genes annotated to more specific terms (7):
Pcca, Nudt7, Mcee, Nudt19, Mmut, Nudt8, Dld
